# Stomach_Lee04_16genes

Organism: Homo sapiens
Source: GeneSigDB
Tissue: Stomach
Study organism: Human
Platform: Custom cDNA Array
Source paper: PMID 15467184, Table1b1

Table 1b. Functional Classification of Genes with Altered Expression in Response to TSA B. TSA down regulation; Trichostatin A (TSA); a) Expression level indicates the natural logarithm of the Cy5/Cy3 ratio of the expression value.

Genes (16):
- AKT1 (AKT serine/threonine kinase 1)
- AURKA (aurora kinase A)
- CCNB2 (cyclin B2)
- CDC20 (cell division cycle 20)
- CIAO1 (cytosolic iron-sulfur assembly component 1)
- F12 (coagulation factor XII)
- GTF2F1 (general transcription factor IIF subunit 1)
- KMT2C (lysine methyltransferase 2C)
- MAP4 (microtubule associated protein 4)
- MKI67 (marker of proliferation Ki-67)
- NUDC (nuclear distribution C, dynein complex regulator)
- NUP107 (nucleoporin 107)
- PLK1 (polo like kinase 1)
- PSMC2 (proteasome 26S subunit, ATPase 2)
- SAP130 (Sin3A associated protein 130)
- SNRPA1 (small nuclear ribonucleoprotein polypeptide A')
